nemaline myopathy 5C
Homo sapiens, Alliance of Genome Resources disease annotations

A nemaline myopathy that has material basis in autosomal dominant inheritance of a homozygous or compound heterozygous mutation in the TNNT1 gene on chromosome 19q13.

Identifier: DOID:0081375
Synonyms: NEM5C; NEMALINE MYOPATHY 5C, AUTOSOMAL DOMINANT
Parent terms: is a autosomal dominant disease; is a nemaline myopathy 5
Evidence codes: IAGP association of genotype and phenotype

Associated genes (1):
- TNNT1 (troponin T1, slow skeletal type): implicated, IAGP
